Organism: Homo sapiens
Source: Enrichr library GO Biological Process 2026
Set type: genes annotated to a Gene Ontology biological process
Resource: http://www.geneontology.org/

Genes (12):
- CSF2RA (colony stimulating factor 2 receptor subunit alpha)
- IL2RA (interleukin 2 receptor subunit alpha)
- HHEX (hematopoietically expressed homeobox)
- BST2 (bone marrow stromal cell antigen 2)
- JAK2 (Janus kinase 2)
- IL2 (interleukin 2)
- CSF2 (colony stimulating factor 2)
- IL5RA (interleukin 5 receptor subunit alpha)
- IL2RB (interleukin 2 receptor subunit beta)
- GSTP1 (glutathione S-transferase pi 1)
- IL2RG (interleukin 2 receptor subunit gamma)
- CSF2RB (colony stimulating factor 2 receptor subunit beta)

Gene list: Regulation of Leukocyte Proliferation (GO:0070663)
